Organism: Homo sapiens
Source: Harmonizome dataset TISSUES Text-mining Tissue Protein Expression Evidence Scores
Set type: tissue
Association: protein-tissue associations from automated text-mining of biomedical literature
Measurement: association by text-mining

Genes (243):
BMP2 RUNX2 BGLAP ALPL ALPG ALPP PTH SPP1 SP7 MSX2 BMP3 NELL1 TNFRSF11B BMP7 FGFR2 COL1A1 TGFB1 ACP3 BMP4 IBSP TNFSF11 CALCA SOST FGF2 IGF1
PTHLH CALCR DLX5 CTSK NOG PTH1R TGFB3 PHEX OGN BMP6 FGFR1 MMP13 NFATC1 HEBP1 FN1 GDF10 PTGS2 FGF1 FOXC1 IL1A COL1A2 MEPE SMURF1 C1QTNF3 SPARC
TTC28 TWIST1 GUSB NLK FOS IHH STUB1 MSX1 KAZALD1 IL1B IL6 MUL1 SATB2 CLEC4D ALX4 GGPS1 ATRAID PLG LRP5 OSM ACP5 TNF CLEC2D FGF23 EMC3
FGF9 FIGNL1 TGFB2 AXIN2 ENPP1 WNT3A INHBE PRELP H4C13 H4C16 FGFR3 ZNF467 PTGER4 VDR AP2A2 TWIST2 IL11 GJA1 PANX3 TYRP1 H4C2 H4C1 H4C6 H4C5 H4C4
H4C12 H4C8 H4C11 H4C9 H4C3 H4C15 H4C14 JUN WDR5 GDF5 OSCAR EFNB1 TNFRSF11A EDDM3A FAM120A DKK1 PTGS1 MMP9 BGN PDGFB COX4I2 SLA2 MMP2 ADAMTSL2 SMAD5
ACAN AKT1 EPHB2 ATF4 FKBP10 SLC9B2 NIPBL GTF2F1 NPBWR2 PASD1 ADAMTS10 WNT7B PSMA7 BRINP3 COL2A1 COL11A2P1 PTN SHH LIMD1 SRC WIF1 RPS6KB2 SH3BP2 FGFR4 SFRP1
CBLN3 GLB1 EI24 KNG1 ETF1 AMBN BMP1 ELK1 CCAR1 ST13 BTG3 ARHGEF16 C1orf167 HIVEP1 PLEKHM3 FYRD1 FNDC3B CCT6A KLF10 WNT10B IGF2 LRP6 SLC20A2 SEC23A CALM3
CALM2 CALM1 YWHAB NFAT5 INS CBLN4 CDH2 MATN4 PDE4A ARID4A NVL NUCB1 CCND1 TSPO MCAM IGFBP3 DGKQ CTSL CAMK1D NF1 ANXA3 RARRES1 TBX22 CNOT8 CYREN
WNT3 ADAM9 FGF10 ITM2A TRAF6 OMD DCSTAMP CREB3L3 TIMP1 GLI3 CBLN2 PCNA CREB3L2 FLNB RAB23 SMAD7 LOXL4 PTGES TXLNG MNX1 BOK CILP PPARG MBTPS1 NR3C1
HCRTR1 PDLIM7 ARID1B SMAD6 P2RX7 PITPNB GPC3 PABPC1 CST3 SLC12A3 NR1D2 LMX1B FMOD MFAP5 NACA3P EFNB2 FRS2 NR4A2

Gene set: calvarium
An incomplete skull:especially: the portion of a skull including the braincase and excluding the lower jaw or lower jaw and facial portion. (BRENDA Tissue and Enzyme Source Ontology, BTO_0001328)
